Organism: Danio rerio
Source: Alliance of Genome Resources curated wild-type expression
Aspect: zebrafish anatomy

Genes expressed here (1):
- irx7 (iroquois homeobox 7): (Hatching:Long-pec, RNA in situ) PMID:28705894

Structure: interhyal-hyosymplectic joint
Joint that articulates the interhyal element and the hyosymplectic element.  The interhyal-hyosymplectic joint is paired.
Identifier: ZFA:0005860
Parent terms: is a joint
